Transcription factor: ZNF132 (zinc finger protein 132)
Species: Homo sapiens
Database: ChEA3 tissue library, upper GI
Content: genes co-expressed with the factor in samples of this tissue

Co-expressed genes (300):
AC090960.1, RP11-56H16.1, ELOCP3, RP11-347H15.5, HAPLN4, CXADRP3, IMMP1LP1, RP3-406A7.3, MUSK, RHOQP1, MORF4, CH17-125A10.1, ACTG1P14, RP3-486D24.1, UBE2F-SCLY, TTBK1, CDC42EP5, RAD51AP2, RPS20P35, SMARCE1P6, RPUSD2, PTGES3L-AARSD1, ADRA2C, UBE2V2, RP11-536C10.1,
DECR1, TIRAP, NPAT, RTN4RL2, RPS27P15, CELA3B, KLHL12, FRAT1, MTND1P8, METTL27, RP11-254B13.4, RP11-57C19.2, PHF21A, RPL5P6, CTNNA3, RP11-474D14.2, RPL21P131, UQCRBP1, RAB28, ANKRD36BP1, PSTK, RP11-390M11.1, OGG1, RPH3AL, RPL21P123,
CTD-2550O8.7, FAN1, HSF2BP, RP4-778K6.1, WHAMMP2, DNM2, POLB, UBXN7, RP11-757C15.4, CSGALNACT2, MVB12A, AC013429.5, GTF2IP7, AC079834.1, OR2A9P, ZKSCAN8, MSX2, AC093166.1, JAML, ATAD2B, RP11-613F7.1, DCAF11, KRT8P51, ZNF180, NRIP3,
HOXC4, CREBL2, ENPP7P10, ALG12, RP11-244J10.1, ELOBP2, RMDN3, FBXO5, NOL8, COPZ2, AC092933.3, C19orf18, TRIM34, MSANTD2, RP11-20I20.1, ZBTB6, RP11-627K11.1, TMEM213, CALN1, ACOX3, ZNF689, DHX8, OR2A20P, ZNF334, IL17B,
COL24A1, GAS1, FAM114A1, THNSL2, CMB9-22P13.1, KCNMB3, NKIRAS2, THSD4, FDX1P1, FAM228A, AC092638.2, SAMTOR, RP11-288E14.2, ZNF559-ZNF177, DCAF10, VPS41, TMEM80, OR5T3, FGD5, MDGA1, GPR4, KBTBD3, ZNF606, FAS, RP11-560B16.5,
OR2AL1P, RABL2B, BCKDK, RPL24P2, GORASP2, ITM2A, BTG1, GMCL1, RP11-261C10.7, FLRT3, TBX18, SAXO5, KLHL31, TENT5A, UBE2M, NCOR2, RGS7, PTMAP8, RADIL, RPS27P29, CEP112, ADM5, GATAD2B, SUMO3, RP11-161H23.8,
RAI14, CTD-2501B8.1, SNIP1, NAT16, SPMIP8, PGGT1B, TMEM64, BOLA1, MOCS1, AC013399.3, ZNF449, DEPDC5, RASD1, SC22CB-1E7.1, TECPR1, CMPK2, HSPA1A, HIC1, KCNC1, PUM2, EFNB3, FBXO25, RP11-95P9.1, OFCC1, RPL7P3,
PARP3, C6orf120, RPL3P3, DIP2B, SRGAP2D, FTH1P3, RPL23AP17, P2RY1, AGL, NAT2, RP11-343B5.1, COA5, PGAM1P5, ARC, PNPLA8, PIP4K2A, CITED2, UTS2B, CPHL1P, MTAPP1, RP11-558O12.1, EXOC2, CDC37L1, RP11-112N19.2, AC127070.1,
SIRT3, FBXO28, SERBP1, CEP57L1, SOST, CNGA3, WASF3, ATF2, FGB, HLA-L, MYL10, GALNT7, PIANP, AC105402.3, TNRC6C, IL17RD, STT3B, ADAMTS1, C2orf66, CAMSAP2, INVS, HSD17B1, AC010240.2, SSR1, RP11-709A23.2,
BEND4, GFPT1, RPL32P34, NKAPD1, BEST3, TASOR2, MBLAC2, TMED3, ERLIN1, EDN3, ECPAS, LRRFIP1P1, NFS1, LDB2, PRX, ABCG5, SEMA6C, RP11-43P5.1, MLF1, PPP1R8, LIX1L, MAGOH, MLLT1, CD180, ZNF227,
PEG3, CDC42BPB, RPL17P20, AC016894.1, FOS, GNAQP1, RP11-403N16.5, CYP26B1, AP000866.1, EIF4A2P3, CTD-2583A14.11, DDX20, METTL6, H2BW2, ZNF2, GPRASP3, RAB6A, CYP17A1, RPL21P111, AC011742.3, RPL5P17, NFIA, ZNF630, ESCO1, RPS3AP29,
ARHGAP19-SLIT1, FRMD8P1, CYP27C1, GOLGA6A, UNC119B, ARPIN-AP3S2, METTL15, LRRC17, SCFD1, BRWD3, AC000374.1, SNRPGP14, HMGB1P31, DDX31, PIGHP1, CTD-2073O6.1, RPL9P3, RP13-685P2.7, NT5E, CHST3, AC018738.2, SNX7, MTPN, AP3B1, EXO5
